# TG(22:2(13Z,16Z)/18:0/18:4(6Z,9Z,12Z,15Z))

Organism: Homo sapiens
Source: Harmonizome dataset HMDB Metabolites of Enzymes
Set type: metabolite
Association: protein-metabolite associations by manual literature curation
Measurement: association by literature curation

Genes (34):
- LPL (lipoprotein lipase)
- PNLIP (pancreatic lipase)
- LIPA (lipase A, lysosomal acid type)
- P4HB (prolyl 4-hydroxylase subunit beta)
- LIPF (lipase F, gastric type)
- PNLIPRP1 (pancreatic lipase related protein 1)
- CEL (carboxyl ester lipase)
- PLB1 (phospholipase B1)
- DGAT2 (diacylglycerol O-acyltransferase 2)
- MOGAT3 (monoacylglycerol O-acyltransferase 3)
- CPT1A (carnitine palmitoyltransferase 1A)
- APOA4 (apolipoprotein A4)
- LIPC (lipase C, hepatic type)
- CPT2 (carnitine palmitoyltransferase 2)
- APOC3 (apolipoprotein C3)
- PNLIPRP2 (pancreatic lipase related protein 2 (gene/pseudogene))
- CES1 (carboxylesterase 1)
- PNPLA3 (patatin like domain 3, 1-acylglycerol-3-phosphate O-acyltransferase)
- LIPG (lipase G, endothelial type)
- MOGAT2 (monoacylglycerol O-acyltransferase 2)
- CD36 (CD36 molecule (CD36 blood group))
- MGLL (monoglyceride lipase)
- SLC27A1 (solute carrier family 27 member 1)
- DGAT1 (diacylglycerol O-acyltransferase 1)
- APOB (apolipoprotein B)
- MTTP (microsomal triglyceride transfer protein)
- CETP (cholesteryl ester transfer protein)
- APOA5 (apolipoprotein A5)
- LIPE (lipase E, hormone sensitive type)
- MOGAT1 (monoacylglycerol O-acyltransferase 1)
- APOE (apolipoprotein E)
- CPT1B (carnitine palmitoyltransferase 1B)
- APOA1 (apolipoprotein A1)
- PNPLA4 (patatin like domain 4, phospholipase and triacylglycerol lipase)

Link: http://www.hmdb.ca/metabolites/HMDB54375
